Gene set: 15171711-Table1
Species: Homo sapiens
Database: Harmonizome dataset GeneSigDB Published Gene Signatures
Study: PMID:15171711
Link: http://genesigdb.org/genesigdb/signaturedetail.jsp?signatureId=15171711-Table1
Set type: PubMedID
Association: gene-PubMedID associations by PubMedID of publication reporting gene signature
Measurement: association by data aggregation

Genes (331):
ATP5MG, JUN, UNG, KCND3, MT1B, PGM5, RANBP1, IMP4, SF3B3, NCAPH, CCNG2, KPNA2, LIMA1, DNTTIP2, PARP1, YBX1, TPI1, RAD51, TCF7, PPIA, FOXM1, HAX1, PRDX1, ARL3, PSMA4,
CDK1, HSPA5, VRK1, CENPA, MCM7, TCERG1, CSTF2, SFPQ, AGR2, SNRPA, ZNF703, ZNF33A, GLA, IKBIP, TK1, HYOU1, PLEKHF2, HMGB1, MRPS14, OPHN1, LDHA, PGC, NUP93, RXRA, TIMM17A,
RPA3, TSEN15, PRC1, G6PD, SLC7A5, SNRPB, ATP9A, MEGF8, ANP32B, HLX, SEC61B, HNRNPA1, EXO1, ACHE, IMPDH2, ACTN1, SHMT2, FOS, KDSR, PSMB3, DUT, MAD2L1, HSPA6, SRSF1, OLFM1,
ARSB, ATP2A3, XPOT, MYB, RAB9B, SORD, GATD3, BANF1, COX6C, WDR43, TULP1, UCK2, TPBG, HAT1, AMZ2, DTYMK, FNBP1, TPD52L1, CYP1A1, YARS1, CLDN4, CDC25C, PSMD8, STC2, TMPO,
PAICS, NXF1, PTTG1, AMD1, FKBP4, AURKA, BLVRB, N4BP3, MEST, SRSF7, EIF3B, COPS3, MYBL2, NUP88, CXCL12, FOXJ2, PDCD5, IFT122, IGFBP5, RAN, BAG1, NRP1, BAK1, PTDSS1, FOXF1,
CEACAM6, PNP, MUC1, NOLC1, MVK, ZWINT, CITED2, TRA2A, HSPD1, HSPA1B, TMSB10, YWHAH, RPS3, SCARF1, RAD51C, AZIN1, CCND1, NRAS, IDS, TAPBP, STXBP1, KPNB1, F12, KIF20A, NUCLEOLIN,
C1QBP, IER3, SQLE, MARS1, IRF9, VARS1, MESD, LMAN2, PSMB6, TRIP13, GTF2H2C, SLC25A5, NME1, PCM1, TAF9, FDFT1, HMGCR, CPT2, MTFP1, ITGAE, DNAJA1, RPSA, ME1, CCDC6, DHRS2,
IFI6, TSN, ANXA9, SYTL2, HNRNPA2B1, ANXA2, CCT4, SLC12A2, LGALS1, WARS1, PFKP, APOD, GNL1, CKS2, PGAM1, BAMBI, HIP1R, SOCS3, XAF1, LRRC59, TKT, TNPO1, SLC26A2, MYH11, TXNIP,
SLC3A2, PCGF3, TUBB2A, NUDT1, EXOSC10, EIF6, VGF, SLC16A6, MTM1, PCLAF, TUBG1, YPEL3, ELOVL5, ACTG1, TUBA4A, ATP5MC3, FKBP5, TRA2B, EGR3, ADTRP, FOXC1, DDI2, PKM, SERPINA3, REEP3,
TMED2, AREG, PSMC4, TFF1, FAM107B, MRPL3, ABCE1, PA2G4, GFRA1, NOP56, HSP90AB1, PDIA4, RBBP6, MYO1B, IGFBP4, HMGB2, GTF3A, BIRC5, SERPINB6, EIF5, CD44, MTHFD2, KLF10, FDPS, ADCY3,
SNRPF, PSME3, PMAIP1, PRMT5, PDLIM5, CDC123, H2AZ2, LTF, SLC67A1-AS, EIF4A1, KIF22, TRAP1, NPM1, HSPA8, CACYBP, HSP90B1, SNRPE, EEF1B2, HCCS, ITGB1BP1, GOT2, UMPS, RFC5, SNRPG, PLK1,
CCT7, RRM1, BUB1B, SPCS2, PSMD11, CDC20, STIP1, MYC, HGS, KIF2C, EGR1, ABCG1, CCT5, ALYREF, DDX39A, EIF1AY, PLOD2, ERBB3, COPA, PCK2, UBE2S, SERPINA5, SEC23B, SLC38A1, CREBBP,
MCM2, HNRNPR, DKC1, HBP1, IL36R, HSPA9, ILF2, SYNCRIP, PPIB, TTC3, CCT3, RERG, TPM3, ZNF217, ACLY, MT1X, ZFYVE26, SLC39A4, EIF2S1, CTSD, AURKB, RSAD2, TIMELESS, FXYD2, FEN1,
AKAP1, NHERF1, MTHFD1, GSTO1, EFNA1, H2AZ1
